Disease: Dysosteosclerosis
Species: Homo sapiens
Database: Orphanet rare diseases and associated genes
Description: A rare genetic primary bone dysplasia disease characterized by progressive osteosclerosis and platyspondyly.
Identifier: ORPHA:1782
Parent terms: is a Osteopetrosis and related disorders

Associated genes (3):
- TCIRG1 (T cell immune regulator 1, ATPase H+ transporting V0 subunit a3): disease-causing germline mutation(s), PMID:30537558
- SLC29A3 (solute carrier family 29 member 3): disease-causing germline mutation(s), (not yet assessed)
- TNFRSF11A (TNF receptor superfamily member 11a): disease-causing germline mutation(s), PMID:29568001 PMID:31163101
